Organism: Aspergillus nidulans FGSC A4
Source: Gene Ontology annotations
Aspect: molecular function
Evidence codes: IBA biological aspect of ancestor; IEA electronic annotation; ISO sequence orthology

Genes annotated directly (2):
- ANIA_07008 (protein hadA): enables, IEA
- mfp: enables, IBA; ISO PMID:15554960

GO term: (3S)-3-hydroxyacyl-CoA dehydrogenase (NAD+) activity
Catalysis of the reaction: a (3S)-3-hydroxyacyl-CoA + NAD+ = a 3-oxoacyl-CoA + NADH + H+.
Identifier: GO:0003857
Parent terms: is a oxidoreductase activity, acting on the CH-OH group of donors, NAD or NADP as acceptor
